mys-1
Caenorhabditis elegans, WormEnrichr library Gene Interaction Hubs BioGRID 2018

Set type: interaction partners of the named gene

Genes (12):
- ark-1 (Ack-related non-receptor tyrosine kinase)
- bar-1 (Beta-catenin/armadillo-related protein 1)
- ced-10 (Ras-related protein ced-10)
- efl-1 (E2F/DP family winged-helix DNA-binding domain-containing protein)
- eor-1 (C2H2-type domain-containing protein;Zinc finger protein)
- ksr-1 (Kinase suppressor of Ras A)
- lin-25 (Protein lin-25)
- mig-2 (Ras-related C3 botulinum toxin substrate 1;Signal recognition particle protein)
- pry-1 (Axin-like protein pry-1)
- sel-12 (Presenilin sel-12)
- sos-1 (Son of sevenless homolog)
- vab-1 (Ephrin receptor 1)
